Organism: Homo sapiens
Source: ChEA3 tissue library, heart
Content: genes co-expressed with the factor in samples of this tissue

Co-expressed genes (300):
ZHX1, CCDC186, PUS10, VCPIP1, HCFC2, ATRX, CDC27, MIER1, RUFY2, ZNF654, CAMSAP2, DNAJC13, STRN3, MAP3K2, LMBRD2, MIA3, ZNF234, DCAF10, NEK1, SCAF11, ZNF568, PIK3CA, MAP4K3, CSNK1G3, IPO8,
FNIP1, NPHP3, KIF5B, MTDH, KTN1, WASHC4, ODR4, STAM2, EDEM3, SLC10A7, LTN1, NEMF, RAB22A, DDX60L, METTL8, SOS1, TRAPPC8, UBR2, CHM, BRD10, AKAP11, RBBP5, SKIC3, USP8, RPS6KC1,
TENT2, YTHDC2, IBTK, EXOC5, SECISBP2L, ZNF461, MED23, STYX, MAP7D3, USP45, RASA2, NOM1, SPAG9, REEP3, DNAJC16, DCTN4, GPATCH11, TBC1D12, RNF111, ARID4A, ZC3H12C, APC, USP25, ARID4B, RAB30,
FBXO28, ZMYM6, RAB33B, KIN, BLTP3B, RBMS3, SNTB2, TRIM38, SLC12A2, RSPRY1, SLC35F5, CCDC50, DNAJC24, DPP8, ATP11B, FNDC3B, ECPAS, KIF3A, HEATR5B, SMC6, RABEP1, PLEKHA3, POLK, UGGT1, PIGN,
XIAP, MKLN1, MAN1A2, CACUL1, ZNF510, DDHD2, TRIM4, ARFGEF2, UPF2, ATF6, NMT2, HBS1L, GIGYF2, SCFD1, KRIT1, TANK, ARFGEF1, COG3, CAPN7, BMPR2, SOS2, NBN, FGD4, ZNF224, HOOK3,
SNAPC3, UBE4A, USP48, RSF1, USO1, ZFP28, FOXN2, GTPBP10, MSH3, LATS1, DNAJC3, BBX, LNPK, NOL8, AGPS, CEP112, SRPK2, PURA, B3GALNT2, MAML2, EXOC8, IRAK4, WDR47, UBR1, RELCH,
TM9SF3, RSBN1, KIF16B, FHIP2A, CCNH, RECQL, TMEM131, PHC3, YIPF6, MYCBP2, PLCB1, ARFIP1, RAB3GAP1, TLK1, OSBPL8, FKTN, SEC23IP, HACD4, NAPG, TAF2, TRPM7, JMY, PIK3C3, UTP15, FCHO2,
AHCTF1, SCD5, AGGF1, STXBP3, SRFBP1, DCLRE1C, WDR36, ANKRD17, TMCC1, FAM114A2, BLZF1, KLHL20, ZNF570, INVS, TBK1, CEP44, RUFY3, KATNAL1, GK5, ZFC3H1, ITGAV, AP4E1, TRNT1, DDX59, CLK4,
ZNF451, TSLIG2, SMC5, ANKAR, SOCS4, GPALPP1, MFN1, OTUD6B, ARNT, ANKRD26, ERGIC2, SAMD8, RAPGEF6, SEC22A, TCF4, ARHGAP12, ASH1L, MTMR9, LEMD3, STAG1, UFL1, UBA6, BDP1, ZNF621, PEX13,
SNX13, RSPH3, ARHGAP29, PPP2R5E, GCFC2, CWF19L2, AGFG1, FBXL3, ABI1, ZNF143, ATF2, STK3, ZNF285, GPR180, SYNJ1, MYNN, CD2AP, PJA2, DLG1, BTBD7, HERC4, ZMYM5, ZNF562, SRBD1, KLHL27,
TMOD2, AKT3, ZNF585B, COG5, SEC24B, UBE3C, AKAP9, LCA5, CDC73, DPY19L1, AP3B1, PHF20, EFCAB14, RRM2B, KLHL9, ZCCHC4, PDE12, EMSY, THUMPD1, ZNF37A, TNPO1, SOCS5, TAOK3, SETD7, PDZD8,
PRRG1, USP40, HECTD1, APPBP2, RFTN2, SPTLC2, GIT2, TOPORS, MACF1, GDAP2, TMEM106B, KLHDC10, INTS8, NUFIP2, GALNT4, ZNF229, LNPEP, SLC30A7, ZNF782, SESTD1, COPS2, CNOT6L, DDX60, KCTD18, USP16

Transcription factor: EEA1 (early endosome antigen 1)
